Organism: Pseudomonas aeruginosa PAO1
Source: Gene Ontology annotations
Aspect: biological process
Evidence codes: EXP inferred from experiment

Genes annotated directly (1):
- lpdG (2-oxoglutarate dehydrogenase complex dihydrolipoyl dehydrogenase): involved in, EXP PMID:23071278

GO term: symbiont-mediated suppression of host complement activation by recruitment of complement control protein
A process by which a symbiont prevents the activation of host complement by binding a soluble complement control protein (CCP) of the host and recruiting it to the microbe surface. The normal role of CCPs is to prevent complement activation on 'self' cellular targets. When soluble CCPs are recuited to the surface of a microbe, the complement fails to activate.
Identifier: GO:0141117
Synonyms: suppression of complement activation by another organism by recuitement of complement control protein
Parent terms: is a symbiont-mediated suppression of host complement activation
